ACETYLTHIOCHOLINE
Homo sapiens, DSigDB

Evidence: text mining of abstracts

Genes named with it (2):
- AATF (apoptosis antagonizing transcription factor): PMID 23819309, 23819309, 20410609, 20493178, 21740955, 24395570
- ACHE (acetylcholinesterase (Yt blood group)): PMID 23386352, 20593080, 20381645, 20410609, 22148672, 22503679
